# medium-chain fatty-acyl-CoA metabolic process

Organism: Canis lupus familiaris
Source: Gene Ontology annotations
Aspect: biological process
Evidence codes: IEA electronic annotation

The chemical reactions and pathways involving medium-chain fatty-acyl-CoAs, any derivative of coenzyme A in which the sulfhydryl group is in a thioester linkage with a long-chain fatty-acyl group. A medium-chain fatty acid has an aliphatic tail containing 6 to 12 carbons.

Genes annotated directly (1):
- HSD17B4 (hydroxysteroid 17-beta dehydrogenase 4): involved in, IEA

Further genes annotated to more specific terms (4):
NUDT7, NUDT19, NUDT8, ACOT7

Identifier: GO:0036112
Synonyms: medium-chain fatty acyl CoA metabolic process; medium-chain fatty acyl-CoA metabolism
Parent terms: is a fatty-acyl-CoA metabolic process
Child terms with annotated genes: medium-chain fatty-acyl-CoA catabolic process (4)
